5-HT 5B receptor (HTR5B)
Therapeutic Target Database, literature-reported target

Gene: HTR5B
Synonyms: KIAA1414; HEATR5B; HEAT repeat-containing protein 5B
Class: GPCR rhodopsin
Function: endocytic vesicle, membrane, endocytosis, protein localization, retrograde transport, endosome to Golgi.

Drugs by highest clinical status
Investigative: [125I]LSD (agonist); [3H]5-CT (agonist)
